Compound: CHEMBL557066
Species: Homo sapiens
Database: DSigDB
Evidence: ChEMBL activity

Targets (1):
- HDAC6 (histone deacetylase 6)
